# Histone deacetylase complex

Organism: Homo sapiens
Source: Enrichr library Jensen COMPARTMENTS
Set type: proteins located in a subcellular compartment
Resource: http://compartments.jensenlab.org/

Genes (49):
BRMS1, BRMS1L, CBX5, CHD3, CHD4, CHD5, CSNK2A1, DNTTIP1, GATAD2A, GATAD2B, HDAC1, HDAC10, HDAC11, HDAC2, HDAC3, HDAC4, HDAC5, HDAC6, HDAC7, HDAC8, HDAC9, HINT1, ING2, MBD2, MBD3,
MIDEAS, MORF4L1, MTA2, NCOR2, NRIP1, PHF12, PHF21A, RBBP4, RBBP7, RERE, SALL2, SAP130, SAP18, SAP30, SAP30L, SATB2, SIN3A, SIN3B, SINHCAF, SUDS3, TBL1Y, TRERF1, ZNF217, ZNF541
